Organism: Xenopus laevis
Source: Alliance of Genome Resources disease annotations
Evidence codes: IEA electronic annotation

Associated genes (1):
- skic3.L (SKI3 subunit of superkiller complex L homeolog): implicated via orthology, IEA based on SKIC3 (Hsa)

Disease: trichohepatoenteric syndrome 1
A trichohepatoenteric syndrome that has material basis in homozygous or compound heterozygous mutation in the TTC37 gene on chromosome 5q15.
Identifier: DOID:0111415
Synonyms: SKIC3-RELATED CONDITION; THES1; TTC37-RELATED DISORDERS
Parent terms: is a trichohepatoenteric syndrome
